Organism: Mus musculus
Source: miEAA, miRWalk GO mature

microRNAs (23):
- mmu-miR-24-3p
- mmu-miR-541-5p
- mmu-miR-181a-5p
- mmu-miR-181b-5p
- mmu-miR-301b-3p
- mmu-miR-29a-3p
- mmu-miR-124-3p
- mmu-miR-29b-3p
- mmu-miR-9-5p
- mmu-miR-758-3p
- mmu-miR-146a-5p
- mmu-miR-199a-3p
- mmu-miR-205-5p
- mmu-miR-1a-3p
- mmu-miR-26a-5p
- mmu-miR-375-3p
- mmu-miR-425-5p
- mmu-miR-15a-5p
- mmu-miR-324-3p
- mmu-miR-362-5p
- mmu-miR-27a-3p
- mmu-miR-340-5p
- mmu-miR-101a-3p

microRNA set: GO0008217 regulation of blood pressure
